Relations of Homo sapiens USP6NL in curated interaction databases, through Pathway Commons

USP6NL interacts with ACTA1 (HPRD) [PMID 15152255]; ACTN4 (BioGRID/HPRD) [PMID 15152255]; AFDN (BioGRID) [PMID 34079125]; ANAPC15 (IntAct/BioGRID) [PMID 26496610]; ANLN (BioGRID) [PMID 31586073]; APP (BioGRID) [PMID 21244100, 21832049]; ARF6 (BioGRID) [PMID 34079125, 35271311]; ATG9A (BioGRID) [PMID 34369648]; AXL (IntAct/BioGRID) [PMID 35384245]; C11orf52 (BioGRID) [PMID 34079125]; CAV1 (BioGRID) [PMID 34079125]; CCNA2 (IntAct/BioGRID) [PMID 26496610]; CDC42 (BioGRID) [PMID 31871319]; CDH1 (BioGRID) [PMID 25468996]; CFTR (IntAct) [PMID 36012204]; COMT (IntAct/BioGRID) [PMID 26496610]; CTNNB1 (BioGRID) [PMID 34079125]; CXADR (BioGRID) [PMID 34079125]; DIRAS3 (BioGRID) [PMID 34079125]; DNAJC5 (BioGRID) [PMID 33957083]; DSG4 (BioGRID) [PMID 33961781]; DTX2 (BioGRID) [PMID 35198878]; DUSP14 (BioGRID) [PMID 33961781]; ECT2 (BioGRID) [PMID 31586073]; EGFR (IntAct/BioGRID) [PMID 35384245].
USP6NL interacts with EPB41L4A (BioGRID) [PMID 34079125]; EPHA2 (IntAct/BioGRID) [PMID 35384245]; EPHA4 (IntAct/BioGRID) [PMID 35384245]; EPHA5 (IntAct/BioGRID) [PMID 35384245]; EPHA7 (IntAct/BioGRID) [PMID 35384245]; EPHB2 (IntAct/BioGRID) [PMID 35384245]; EPHB6 (IntAct/BioGRID) [PMID 35384245]; EPS8 (IntAct/HPRD) [PMID 8700527, 11099046]; ESR1 (IntAct/BioGRID) [PMID 31527615]; FAM168A (BioGRID) [PMID 33961781]; FGFR1 (IntAct/BioGRID) [PMID 35384245]; FGFR2 (IntAct/BioGRID) [PMID 35384245]; FGFR4 (IntAct/BioGRID) [PMID 35384245]; FLOT1 (BioGRID) [PMID 34079125]; GJA1 (BioGRID) [PMID 34079125]; GJD3 (BioGRID) [PMID 34079125]; GRB2 (BIND/BioGRID/HPRD) [PMID 12399475]; H1-5 (BioGRID) [PMID 33961781]; HRAS (IntAct/BioGRID) [PMID 30194290, 30639242]; KCNJ2 (IntAct) [PMID 32541000]; KCNK3 (IntAct) [PMID 36012204]; KIF14 (BioGRID) [PMID 31586073]; KRAS (IntAct/BioGRID) [PMID 30194290, 30639242, 34079125]; LAMP1 (BioGRID) [PMID 34079125]; LAMTOR1 (BioGRID) [PMID 34079125].
USP6NL interacts with LCK (BioGRID) [PMID 34079125]; LRRC15 (BioGRID) [PMID 33961781]; LYN (BioGRID) [PMID 34079125]; MARCKS (BioGRID) [PMID 34079125]; NRAS (IntAct/BioGRID) [PMID 30194290, 30639242]; NTRK1 (IntAct/BioGRID) [PMID 35384245]; NTRK2 (IntAct/BioGRID) [PMID 35384245]; NTRK3 (IntAct/BioGRID) [PMID 35384245]; NUPR1 (BioGRID) [PMID 32780723]; NXF1 (BioGRID) [PMID 22658674]; OCLN (BioGRID) [PMID 34079125]; PARD3 (BioGRID) [PMID 34079125]; PKHD1 (BioGRID) [PMID 34079125]; PLCD1 (BioGRID) [PMID 33961781]; RAB35 (BioGRID) [PMID 34079125]; RAB5A (HPRD) [PMID 11099046, 12399475]; RAC1 (BioGRID) [PMID 31871319]; RAC2 (BioGRID) [PMID 31871319]; RAC3 (BioGRID) [PMID 31871319]; RHOA (BioGRID) [PMID 31871319]; RHOB (BioGRID) [PMID 31871319, 34079125]; RHOD (BioGRID) [PMID 31871319]; RHOF (BioGRID) [PMID 31871319]; RHOG (BioGRID) [PMID 31871319]; RHOH (BioGRID) [PMID 31871319].
USP6NL interacts with RHOJ (BioGRID) [PMID 31871319]; RHOQ (BioGRID) [PMID 31871319]; RHOU (BioGRID) [PMID 31871319]; RND2 (BioGRID) [PMID 31871319]; RND3 (BioGRID) [PMID 31871319]; RNF4 (BioGRID) [PMID 29180619]; RNF43 (BioGRID) [PMID 34702444]; ROR1 (IntAct/BioGRID) [PMID 35384245]; ROR2 (IntAct/BioGRID) [PMID 35384245]; SFN (IntAct/BioGRID) [PMID 36931259]; SHMT2 (BioGRID) [PMID 22658674]; SNX27 (BioGRID) [PMID 34315543]; STT3B (IntAct) [PMID 35384245]; STX7 (BioGRID) [PMID 34079125]; STYK1 (IntAct/BioGRID) [PMID 35384245]; TMEM17 (IntAct/BioGRID) [PMID 26638075]; TRIM67 (BioGRID) [PMID 36215168]; TYRO3 (BioGRID) [PMID 35384245]; UBE2S (IntAct/BioGRID) [PMID 26496610]; VIRMA (BioGRID) [PMID 29507755]; VSIG8 (BioGRID) [PMID 33961781]; WWC1 (IntAct/BioGRID) [PMID 28514442, 33961781]; WWOX (BioGRID) [PMID 24550385]; WWP2 (BioGRID) [PMID 31048545, 33961781]; YWHAB (IntAct/BioGRID) [PMID 36931259].
USP6NL interacts with YWHAE (IntAct/BioGRID) [PMID 36931259]; YWHAG (IntAct/BioGRID) [PMID 36931259]; YWHAH (IntAct/BioGRID) [PMID 36931259]; YWHAQ (IntAct/BioGRID) [PMID 36931259]; YWHAZ (IntAct/BioGRID) [PMID 36931259]; ZFPL1 (BioGRID) [PMID 34079125]; ZRANB1 (BioGRID) [PMID 35944360].